# positive regulation of cellular biosynthetic process

Organism: Homo sapiens
Source: Harmonizome dataset GO Biological Process Annotations 2023
Set type: biological process
Association: gene-biological process associations from curated gene annotations
Measurement: association by literature curation

Any process that activates or increases the frequency, rate or extent of the chemical reactions and pathways resulting in the formation of substances, carried out by individual cells. (Gene Ontology, GO_0031328)

Genes (175):
TYRP1, GCK, CNEP1R1, ZCCHC4, SMOC2, IRS2, HSP90AB1, RPL5, OPN3, KAT2B, TNF, RPS27L, PYM1, LARP4B, SLC27A1, EIF3E, PDGFB, EIF4G3, DDB1, SOX4, IL1B, AVPR1B, CTDNEP1, ASIP, ELOVL5,
YTHDF1, SORBS1, PDGFRB, MTOR, ARNT, NOS1AP, BCL3, GUF1, FGFR4, LARP6, ERBB2, PRKD2, HNRNPD, POLDIP3, TLR4, SNCA, AGTR2, LARP4, IRS1, P2RX4, NIBAN1, LARP1B, HBB, THBS1, TCF7L2,
AGO2, FOXO1, ATP7A, ZNF205, KAT5, CD244, PPARGC1A, VIM, EDN1, CD28, NPM1, CLU, IGF1, ZEB2, SSB, GIPC1, NR1D1, PIWIL2, AKT1, FGF2, HTR2A, PTGS2, NSUN5, PCIF1, NR1H4,
KLF4, PLXNB2, MLXIPL, PLD1, DDX3X, NNMT, EIF4A3, INSR, FXR1, PTPN2, CD36, RPS4X, LDLR, APOA5, SCARB1, SMAD3, PRR16, NR1H3, MMP8, DDAH2, TENT5B, PASK, AGXT2, SREBF1, UPF3B,
PTH1R, HTR2C, METTL3, ASS1, CLEC7A, METTL5, PXYLP1, PRKDC, ADSL, PLIN5, RPS6KB1, PSG1, APOA4, CCL5, HSP90AA1, HTR2B, EGR1, PARK7, FMR1, KLF2, DDAH1, PRMT1, GUCY2C, HIF1A, LARP1,
GPLD1, EPM2AIP1, SIRT7, SIRT1, RBM3, CPEB3, TLR6, STARD4, CXCL8, PAOX, SIRT2, YTHDF3, RPL26, SAMD4A, DUOXA2, DUOXA1, PTH, EIF3C, ELAVL1, ACSL3, SLC45A3, CIRBP, OGT, PPP1R3E, DYRK2,
METTL14, NMD3, EEF2, CDH3, UPF3A, IFNG, MID1IP1, EIF6, MFSD2A, HGF, LPGAT1, EIF3D, APOC2, APPL1, IGF2, NAT10, CTNNB1, PKD2, ARPP19, RGCC, IL6, AKT2, FXR2, INS, NR1H2

Link: http://amigo.geneontology.org/amigo/term/GO_0031328
